GO term: cyclic-nucleotide phosphodiesterase activity
Species: Bos taurus
Database: Gene Ontology annotations
Description: Catalysis of the reaction: a nucleoside cyclic phosphate + H2O = a nucleoside phosphate.
Identifier: GO:0004112
Parent terms: is a phosphoric diester hydrolase activity
Child terms with annotated genes: 2',3'-cyclic-nucleotide 3'-phosphodiesterase activity (1); 3',5'-cyclic-nucleotide phosphodiesterase activity (24); 2',3'-cyclic-nucleotide 2'-phosphodiesterase activity (1)
Aspect: molecular function
Evidence codes: ISS sequence or structural similarity

Genes annotated directly (1):
- PDE5A (phosphodiesterase 5A): enables, ISS

Further genes annotated to more specific terms (25):
ADPRM, CNP, PDE10A, PDE11A, PDE1A, PDE1B, PDE1C, PDE2A, PDE3A, PDE3B, PDE4A, PDE4B, PDE4C, PDE4D, PDE6A, PDE6B, PDE6C, PDE6G, PDE6H, PDE7A, PDE7B, PDE8A, PDE8B, PDE9A, PRUNE1
